Relations of Homo sapiens UNCX in curated interaction databases, through Pathway Commons

UNCX interacts with RIGI (BioGRID) [PMID 32513696].